GO term: positive chemotaxis
Species: Xenopus tropicalis
Database: Gene Ontology annotations
Description: The directed movement of a motile cell or organism towards a higher concentration of a chemical.
Identifier: GO:0050918
Synonyms: chemoattraction
Parent terms: is a chemotaxis
Aspect: biological process
Evidence codes: IBA biological aspect of ancestor

Genes annotated directly: involved in, IBA (4):
- fgf10 (fibroblast growth factor 10)
- lgals3 (lectin, galactoside-binding, soluble, 3)
- LOC100496148 (galectin-4)
- LOC116406955 (galectin-3-like)
